Organism: Homo sapiens
Source: Harmonizome dataset Rummagene Transcription Factor Associations 2026
Set type: transcription factor
Association: gene-transcription factor associations from automated text-mining of biomedical literature
Measurement: association by text-mining

Genes (10):
- ZNF397 (zinc finger protein 397)
- ZNF302 (zinc finger protein 302)
- GFI1 (growth factor independent 1 transcriptional repressor)
- NHLH1 (nescient helix-loop-helix 1)
- ASCL2 (achaete-scute family bHLH transcription factor 2)
- IRF1 (interferon regulatory factor 1)
- ZNF333 (zinc finger protein 333)
- TAL2 (TAL bHLH transcription factor 2)
- ZNF529 (zinc finger protein 529)
- ZNF417 (zinc finger protein 417)

Gene set: PMC11309608-medi-103-e37207-s006.pdf-15-ZNF333_ZNF333
Study: PMC11309608
